Organism: Xenopus tropicalis
Source: Gene Ontology annotations
Aspect: biological process
Evidence codes: IEA electronic annotation

Genes annotated directly: acts upstream of or within, IEA (5):
spaca6, izumo1, spam1, LOC105947920, izumo1.2

GO term: fusion of sperm to egg plasma membrane involved in single fertilization
The binding and fusion of a sperm, with the plasma membrane of the oocyte as part of the process of single fertilization. In sperm with flagella, binding occurs at the posterior (post-acrosomal) region of the sperm head.
Identifier: GO:0007342
Parent terms: is a cellular process involved in reproduction in multicellular organism; part of single fertilization
